Organism: Macaca mulatta
Source: Gene Ontology annotations
Aspect: biological process
Evidence codes: IEA electronic annotation

Genes annotated directly (3):
- TBX3 (T-box transcription factor 3): involved in, IEA
- NPR2 (natriuretic peptide receptor 2): involved in, IEA
- STRA6 (signaling receptor and transporter of retinol STRA6): involved in, IEA

Further genes annotated to more specific terms (3):
LRP2, RBP4, LHX1

GO term: female genitalia development
The process whose specific outcome is the progression of the female genitalia over time, from formation to the mature structure.
Identifier: GO:0030540
Synonyms: female genital development
Parent terms: is a genitalia development; part of female sex differentiation
Child terms with annotated genes: female genitalia morphogenesis (1); vagina development (3)
